xyloglucan-specific endo-beta-1,4-glucanase activity
Aspergillus nidulans FGSC A4, Gene Ontology annotations

Catalysis of the reaction: xyloglucan + H2O = xyloglucan oligosaccharides. This reaction is the endohydrolysis of (1->4)-beta-D-glucosidic linkages in xyloglucan.

Identifier: GO:0033946
Parent terms: is a beta-glucanase activity
Aspect: molecular function
Evidence codes: IDA direct assay; IEA electronic annotation

Genes annotated directly (1):
- xgeA (putative endoglucanase): enables, IDA PMID:16844780; IEA
